# positive regulation of calcium-mediated signaling

Organism: Nakaseomyces glabratus CBS 138
Source: Gene Ontology annotations
Aspect: biological process
Evidence codes: IEA electronic annotation

Any process that activates or increases the frequency, rate or extent of calcium-mediated signaling.

Genes annotated directly (2):
- MKK1 (mitogen-activated protein kinase kinase MKK1): acts upstream of or within, IEA
- SLT2 (mitogen-activated serine/threonine-protein kinase SLT2): acts upstream of or within, IEA

Identifier: GO:0050850
Synonyms: positive regulation of calcium-mediated signalling; up regulation of calcium-mediated signaling; up-regulation of calcium-mediated signaling; upregulation of calcium-mediated signaling
Parent terms: is a regulation of calcium-mediated signaling; is a positive regulation of intracellular signal transduction
Regulates: positively regulates calcium-mediated signaling
